Relations of Homo sapiens LIFR in MSigDB transcription factor motif sets, through Pathway Commons

LIFR has its expression controlled by AR; CRX; ELK1; ESRRA; ETS2; FOXF2; FOXJ2; FOXO1; GATA1; GATA4; HNF1A; JUN; LEF1; LMO2; MEF2A; NF1; NR3C1; PITX2; POU2F1; RUNX1 [PMID 26060100, 26187859]; TCF4; TEAD1.